salivary gland development (GO:0007431)
Mus musculus, miEAA, GO Annotations indirect mature

microRNAs (20):
mmu-miR-3063-3p, mmu-miR-17-5p, mmu-miR-467f, mmu-miR-1943-5p, mmu-miR-129-1-3p, mmu-miR-3102-3p, mmu-miR-129-2-3p, mmu-miR-3082-3p, mmu-miR-669f-3p, mmu-miR-3473a, mmu-miR-882, mmu-miR-466f-3p, mmu-miR-31-5p, mmu-miR-185-5p, mmu-miR-3059-5p, mmu-miR-20a-5p, mmu-miR-686, mmu-miR-1949, mmu-miR-342-3p, mmu-miR-1b-5p
